Set: PMC5838208-12539 2018 285 MOESM1 ESM.xlsx-TSS regions-Up Methylated TSS Regions
Species: Homo sapiens
Database: Enrichr library Rummagene signatures
Study: PMC5838208
Set type: gene sets mined from supplementary tables of open-access papers
Resource: https://rummagene.com/

Labelled up (795):
NSD1 MSS51 MAGEB4 AKR7A2 CMYA5 MYOM1 PCDHB4 SPATA31A1 SPIC KRTAP10-6 CBLN4 ID4 OR2L5 CD200R1L CFAP100 SLC22A9 OR1D4 EQTN TPTE2 UGT1A10 AQP7 CT47B1 RSPH6A EDF1 FREM2
PKD2 CLCN7 MESP2 TRIM75 RANBP3L KRTAP10-10 KRT76 CYP3A43 PCDH10 KCNA4 PRSS3 PCDHGA5 OR9A2 TMPRSS11D DNALI1 AVP CNN3 GALNT13 CACNA1E SLC30A4 BLCAP FIGLA CYP3A5 TAS2R31 OR2M2
FASLG NR2F2 CT47A4 DOK6 ISL1 MIA2 F2RL2 ADCY7 CTAGE4 POPDC2 LOXL1 KNSTRN GSTM1 SCN1A ALG1 CTAGE6 CABLES1 GSTT1 LAMA1 OPRK1 CELF4 CRB3 MIP OR5H1 OR1C1
IRX1 MAGI2 CLIP3 PID1 LHFPL3 CC2D2A ZC2HC1B TLN2 LYVE1 GNMT HHIPL1 PKDREJ FOXD4L4 FOXD4L6 PRKG1 GDF2 LAD1 KLRG1 OR10P1 NEFM RIC3 OR2M5 PKD2L1 UGT3A2 FEZF1
SLC25A21 GRIA4 IFNA7 PROZ KRTAP4-11 PRSS50 NLRP2 R3HDM2 PRSS3P2 IZUMO1 UTS2 NLRP7 HFE TPTE ANKMY1 NMBR DNAH1 ALOX15B CRISP2 IFNA10 SLC35D2 PTGDR RESP18 OR7E24 CKMT2
CD164L2 NETO1 POU2AF1 LRRTM1 SLIT2 FOLR3 IFNA2 STAC3 TEK SLN ZNF287 RTKN MTCL1 TDRD5 TAS2R30 KRT33A BARHL2 DPP6 ZNF121 IFNA4 PAMR1 AKR1C3 UGT1A7 SCN10A REC8
KRTAP10-11 TVP23A ZNF608 PHYHIPL ZIC5 DCHS2 LPAR4 SPATA31A3 IFNA21 PP2D1 ERN2 OR4S2 ASXL3 SCARF1 SPINK1 SLC51A TAF1L BRINP2 NRIP2 PCDHGA4 PLET1 ENPP5 NOS3 ALG1L2 ESRP2
GPR75 PRLHR IGSF10 CTAGE15 DNAH5 ABCA9 MINDY4 CENPV MS4A5 FGF7 CYP2C18 TAS2R41 ARHGEF5 DDI2 DSC3 CALCRL HOXC13 OR11G2 FGL1 NAALAD2 GBP1 FUT9 CXCL6 SDHAF1 SLC5A2
CUBN PCDHB3 ARL14 CYYR1 FOXO3 PCDHA13 TSSK4 DEFA5 ZNF880 LMTK1 OR2M7 KLHL34 GSTM5 GYPA SPATA31A6 MYL11 COL25A1 ASPN MPL RGS22 TMPRSS11A BCO1 FIGN GYPB HOXD9
WNT2 SPATA31A5 OR4F15 CYP2E1 FRZB VAX1 SPHKAP CXCR6 CFAP44 OR5H15 LYZL6 ANKUB1 ZNF679 CT47A9 DEPP1 VWC2 LEP FOXR1 CAMK2A AKR7L FOXD4L3 AKR1C1 ACOX2 CD207 OR1B1
OR4N5 ZNF106 KCNB2 INPP5J SPATA31C2 KRTAP10-8 OR14L1 CLDN8 TAS2R19 RHCE XKR6 ZNF735 TANC2 FOLR2 TAAR8 OXT PGAM1 ADGRL4 GBP4 OR2L8 ZFP42 SSTR1 KCNH5 GBP3 OR6S1
CT47A7 NKAPL ATOH1 WNT5A SEC14L2 CCDC158 MARVELD3 STON2 CXCL5 TMCO2 RLN2 FOXD4L5 ARHGAP32 MROH1 DLEU7 UCN FSTL5 OR52H1 SLC22A25 SLC22A10 GPR158 FAM162B SLC14A2 GRM7 SLC6A8
DPM2 RSPH9 RSPH10B2 IFNA13 RHD GABRA4 CALN1 SIMC1 MTMR7 GRP TAS2R7 OR52E8 CERS3 TUBB1 FAM219B SALL4 PTPRR SLC35G1 SHE GLIPR2 LCE1C OR2M3 VSTM4 KRT72 CACNA2D3
CRYGS CEP126 OR5H2 CNTN1 EXOSC2 ADRA1A NFIB CTF1 NSUN7 PCDHGB5 KCNQ2 EYA4 ATF7IP2 CTAGE9 KRTAP10-12 OR1S2 SPATA31A7 P2RX7 CHST9 PRSS58 L1TD1 PGAM4 DDIT4L ZNF45 KCTD11
MYCT1 FBXL7 TRPA1 CD8B RFX6 EPHA5 GPR21 RIN2 ARG1 HKDC1 TAL1 SLC25A51 MFSD6L CLVS2 NKX2-6 OR52E6 CTAGE8 EFCAB8 RLN1 SLC6A3 ELAVL2 ANGPT2 REP15 PTPRZ1 CEL
LCE1B NRK ITLN1 CRYBA1 IRX2 KRTAP10-2 TJP1 KRTAP10-3 ENTPD3 ELOVL2 GALNT5 PCDHAC1 OR2T12 GYPE AQP7P3 NALF1 NTRK2 ZFP2 SELENOP MOS TRDMT1 IFNA14 TAS2R20 TFAP2E OR52I2
PCDHA6 EPHX3 RYR3 CD8B2 GRAMD2A PCDHGA6 OR7C1 OR51D1 IQCJ ZPBP2 VN1R17P IFI44L OR2L3 IRF6 GBX2 SGIP1 KLHL38 PRDM8 SRD5A2 KHDC3L KLB SIAH3 RSPH10B PRR30 LRRC3B
FOXB2 TAS2R36 PABPC1L2B IFNA16 PSMA8 TACR3 SLC22A13 NNAT RIPOR2 RYR2 THSD4 OR52I1 PRR23C KCNK2 ADCY8 IHO1 HORMAD2 NAT8 OR4K1 PYGO1 CEACAM16 DDX43 CCDC81 VSTM2A UGT1A8
PCDHGB4 PCDH17 RPE65 CFAP54 SPRED3 SUSD5 KLF1 SYT9 MBD5 RAD51AP2 FBP2 FAT3 PCDHA10 AMT SPATA31E1 TMEM125 CLDN15 PKP2 CCL4L1 FOXG1 ALDH1A1 TDRP ADAM12 ATP9A UPP2
SLC25A2 NYNRIN HCRTR2 SLC38A4 CRHBP TMEM245 CPA3 TAF1 CDKL2 SYCP2 MOV10L1 KCNH7 COL26A1 GABRG3 CCDC196 ZFP14 TAS2R46 OR5H8 ITLN2 TAS2R43 OR5AP2 AFDN OR51Q1 CT47A11 KLHL31
GDA TAS2R50 OR6K6 ZNF112 HTRA4 UNC5C TLX3 HOXD1 KCNG2 TAS2R33 OR2T33 LRATD1 SOX1 TDO2 OR6C70 GPR52 AKR1C4 CT47A3 TEDDM1 HOOK1 PRDM5 DPPA5 OR9I1 TERT OR1D5
TMEM204 MLANA SPON2 IFNLR1 ZNF208 GPR26 SLC6A15 ANGPTL3 PLEK2 CTAGE1 WNK1 PCDHA8 CT47A12 ACSM4 GKN2 SDR42E1 AGBL4 FOXD4 SACK1B CNTLN TSPAN12 TMPRSS2 CT47C1 ZIC1 RASEF
GBP7 SPATA31C1 RNASEL ZNF99 ZNF506 SERPINB9 FAM124A GASK1B COL4A4 DMRTA1 PTPN20 CADPS ASCL1 MTNR1B CATSPERT CABCOCO1 CCDC30 IFNA5 NELL2 IFNA17 SH2D7 PDZRN3 GAL3ST3 ZNF722 FGF12
OR1S1 ENTPD2 OR5B21 NUP188 IFNA1 LCE1E DRD5 UGT8 PLA2R1 DSG2 G6PC2 MAGEB2 NUP210L HTR1B NCKAP1 LUZP2 KRTAP10-1 UPB1 H2AC25 TAS2R45 SYN2 SLC15A5 TMEM132C KRTCAP3 STARD6
PCDHGA3 UNC5D EMX2 KRTAP4-3 MTX3 NOL4 MYOD1 PTCHD3 OR1D2 GRIK2 TTR RBMXL2 CCDC152 CDH4 ZNF454 OR2L2 CYP2C19 CDH8 PSAT1 UGT3A1 FANCD2OS RWDD3 CNGA4 SNAP91 OR2T8
CD3G PCDH8 PRSS2 TBC1D12 SYT10 CASP12 MILR1 FRRS1L KRTAP10-5 NYX TCAP TSPYL5 SLC27A5 CD200R1 CRNN CDH1 POU4F2 PARVA MIPOL1 HCN1 ZNF107 OTOL1 SULT4A1 CT47A10 OR52N5
ETV1 KRTAP10-9 GRIK1 OR4E2 ECT2 GJD2 FOXD4L1 TLL1 DPYS DEFB113 ZBTB8B SCG5 CNKSR1 FAXDC2 KRT7 NAT8B DIO3 MTNR1A PRSS1 OR14A16 MSMP HHIPL2 DEFB116 GTF2A1L ADAM32
GRIN3A TAGLN FAM217A NECAB1 TAS2R39 UGT1A9 CRTAC1 TDRD9 SOX11 LRIT3 TMPRSS12 SLC10A5 TMEM182 KRTAP10-4 GSDMC CHRNB4 CYP26C1 CT47A1 TMEM132D FHIP2B PROX1 OR5C1 IFNA6 OR7A2P CYP2C9
AKR7A3 OR2F2 MARCHF11 MFSD1 EFCAB9 CT47A6 LACTB GDF6 ABAT MTUS2 HS3ST2 CDH7 VWF MPHOSPH9 HOXD10 FOXI2 CT47A2 OR2F1 TIE1 SOX14 LRIG3 GPR18 RNASE10 KCNE4 SACK1F
ITGB6 H2BC26 ABCA8 CT47A8 CD52 AURKC SPATA18 PLCXD3 ZNF486 ANO3 SLC25A52 DHX32 DBX2 ZNF91 OTOP3 AQP7B ZNF729 ZNF354C SLC1A1 SRY VGLL2 CCL4L2 PRR23A AKR1C2 ZNF804B
LRRTM2 PRR23B UNC80 CCL4 IFNA8 OR6X1 RNF180 RPS17 CLEC3B GRHL2 SPACA1 RASL11B GCM2 OR6C75 BORCS7 GALNT17 ARFGAP3 NRSN1 CLDN11 SYCE1 OR7C2 GBP2 KCNN2 CD27 MAGEB1
APOC1 TRPC6 COBL ST6GALNAC5 PGAP4 PATE2 KRTAP4-5 VN1R5 OR8K3 ST6GAL2 KCNV1 PCDHGA8 KCNK1 HBQ1 TBX20 GPR149 IL2 CT47A5 SCGN PECAM1
